Transcription factor: BAZ2B (bromodomain adjacent to zinc finger domain 2B)
Species: Homo sapiens
Database: ChEA3 tissue library, circulatory
Content: genes co-expressed with the factor in samples of this tissue

Co-expressed genes (300):
UBN2 ZNF280D ATAD2B SHPRH ZBTB37 ZBTB44 CFLAR ARID2 MBD5 TIGD1 ZNF638 CCDC125 EFCAB13 ZNF445 PHIP N4BP2L2 EYS ZFP14 STK33 USF3 KMT2C INO80D VPS13C ZNF670-ZNF695 ZNF37A
SMAD2 FGF13 CYB5R4 RPAP2 KANSL1L UNC80 SPATA6L RP11-124L9.2 ODF2L ERVW-1 RP11-646I6.3 ZNF678 RP11-1023L17.1 NXNL2 ZNF233 TRAPPC3L PGBD2 AL023806.1 AKR1B15 PHC3 IGFL4 POU5F2 ANKRD36BP2 FAM241A HELB
RP11-308D16.2 GPATCH2L AGO3 ARID1B BLOC1S6 NOPCHAP1 POLR1HASP TRDMT1 FNTA CLN5 DGKH ATF7IP GALR1 PFN1P2 AC008072.1 TTC34 TPH2 KLF8 SMG1 OLA1P3 LNPEP LHFPL5 TMC2 DDHD1 BPTF
DMTF1 RP11-453N18.1 EPPIN BMS1P1 NEDD4 CPLANE1 HMBOX1 MTRFR UTS2B RP11-33B1.1 ZNF562 NUDT16L2P PCDHA4 CTD-2554C21.2 DDX17 ASB4 CCDC30 CCDC171 DICER1 LINC02898 CRLF3 ZNF708 SCAF11 KPNA5 STARD9
B4GALNT2 POU2F1 CFAP69 LRCH3 ZNF471 AC024560.3 KIAA2012 ATP10B ORC4 ZNF546 CCDC122 KLRD1 BRWD1 TAOK1 PARP15 TEX9 ZNF347 PTAR1 MIPOL1 LRIG2 AP3B2 ZSCAN30 PPIP5K2 TASOR ZMYM2
CAPS2 ZNF506 DELEC1 ANKLE1 ZNF37BP GOLGA2P5 RP11-22B10.3 MTO1 VNN3P GADL1 APOL4 ZC3H11D SERPINA10 SREK1 MKLN1 ZNF480 ACSM2A SOS2 C4BPB CYSLTR1 MYO9A RP11-9J18.1 KIAA0825 NIPBL CLASP2
ZNF33A DYNAP ARHGEF6 WDPCP SMG1P1 SFT2D2 OPHN1 CNTLN FAM47E PCCA SYNE2 RP11-203I2.2 CHD9 ZNF264 ZNF235 TEX35 MAK CDKL5 DPY19L2P2 CD302 ZNF283 DISC1 RNPC3 TAC4 TMEM45A
HTN1 ZNF529 RFX3 ZNF292 CARINH MAGI2 ZFYVE16 NPAP1 CLK4 NKTR ZNF75D ZNF791 CYP46A1 CYB5R5 NFAT5 CC2D2B PUS7L SOX5 RP11-124L9.1 AC073333.1 XRCC2 INTS6 AKAP9 PRDM5 RP11-153M7.3
NUFIP2 SPEF2 HAPSTR1 ZNF91 ZNF431 ZNF107 INTU ZEB2 ZNF154 ZNF440 ZDHHC15 TET2 RBM12B CENPC GAB1 ABO ADH4 GLB1L3 KRABD5 FAM135A KIAA1328 RP11-455G16.1 ATP9B VPS13B AP002962.1
SCART1 JAK2 RP11-484L7.2 XRN1 SHISA9 NHLRC2 RASEF RCOR3 ABCA5 ZNF518A ELF2 LCOR KMT2A CTD-2311M21.2 MYORG KALRN ZNF83 TUT4 USP34 CEP350 ZNF782 LRRTM2 TTC7B REV3L ANKRD10
FTO POC1B TRIM33 EFHC1 RP11-504P24.3 FRK ZNF808 CCDC144BP PCM1 C4orf36 KCNV1 ITSN2 MON2 DNAJB14 ZNF207 GOLGA2P11 ZNF254 HIPK3 CFL1P1 NAIP SMIM8 SZT2 LECT2 KCNJ13 STK3
PTEN CFAP54 ANKEF1 AGO4 ALG13 PIAS1 C12orf76 ASPA ASH1L GPR18 N4BP2 TAS2R18P ATP8A1 SMG1P3 WASH5P RP11-749H20.3 DLEU1 NCOR1 BLTP1 ZNF224 DENND6A ZBTB25 HELZ RP11-277I20.2 SPATA6
